Organism: Homo sapiens
Source: miEAA, miRTarBase mature

microRNAs (40):
hsa-miR-122-5p, hsa-miR-1237-5p, hsa-miR-125b-2-3p, hsa-miR-143-5p, hsa-miR-155-5p, hsa-miR-183-5p, hsa-miR-1908-5p, hsa-miR-192-5p, hsa-miR-215-3p, hsa-miR-216a-5p, hsa-miR-216b-5p, hsa-miR-30a-5p, hsa-miR-3135b, hsa-miR-3150b-3p, hsa-miR-3180, hsa-miR-3180-3p, hsa-miR-3196, hsa-miR-328-5p, hsa-miR-340-5p, hsa-miR-3652, hsa-miR-3664-5p, hsa-miR-4430, hsa-miR-4488, hsa-miR-4697-5p, hsa-miR-4784,
hsa-miR-491-3p, hsa-miR-500b-3p, hsa-miR-504-3p, hsa-miR-5190, hsa-miR-539-5p, hsa-miR-5698, hsa-miR-646, hsa-miR-6499-3p, hsa-miR-663a, hsa-miR-6773-3p, hsa-miR-6787-3p, hsa-miR-6787-5p, hsa-miR-6816-5p, hsa-miR-6879-3p, hsa-miR-6885-5p

microRNA set: KDELC2
